Organism: Homo sapiens
Source: HumanCyc, ConsensusPathDB

Genes (5):
- BHMT (betaine--homocysteine S-methyltransferase)
- DMGDH (dimethylglycine dehydrogenase)
- SARDH (sarcosine dehydrogenase)
- SHMT1 (serine hydroxymethyltransferase 1)
- SHMT2 (serine hydroxymethyltransferase 2)

Pathway: glycine betaine degradation
